Disease: methylmalonic aciduria and homocystinuria type cblD
Species: Mus musculus
Database: Alliance of Genome Resources disease annotations
Description: A methylmalonic aciduria that is characterized by combined homocystinuria and methylmalonic aciduria and deficiency of MCM and MS activities.
Identifier: DOID:0050716
Synonyms: cobalamin D deficiency; MAHCD; methylmalonic acidemia and homocystinuria, CblD type; METHYLMALONIC ACIDEMIA, cblH TYPE, formerly; METHYLMALONIC ACIDEMIA WITH HOMOCYSTINURIA CBLD; METHYLMALONIC ACIDURIA, cblH TYPE, formerly
Parent terms: is a Methylmalonic Aciduria and Homocystinuria
Evidence codes: IEA electronic annotation

Associated genes (1):
- Mmadhc (methylmalonic aciduria (cobalamin deficiency) cblD type, with homocystinuria): implicated via orthology, IEA based on MMADHC (Hsa)
